(1->3)-beta-D-glucan immune receptor activity
Drosophila melanogaster, Gene Ontology annotations

Combining with (1->3)-beta-D-glucans to initiate an innate immune response.

Identifier: GO:0001874
Synonyms: (1,3)-beta-D-glucan receptor activity; 1,3-beta-D-glucan receptor activity; beta-1,3-D-glucan receptor activity
Parent terms: is a polysaccharide immune receptor activity
Aspect: molecular function
Evidence codes: IDA direct assay

Genes annotated directly (2):
- GNBP-like3 (GNBP-like 3): enables, IDA (part of Toll receptor ligand protein activation cascade; occurs in extracellular region) PMID:38175756
- GNBP3 (Gram-negative bacteria binding protein 3): enables, IDA PMID:17190605; IDA (part of Toll receptor ligand protein activation cascade; occurs in extracellular region) PMID:38175756
